Organism: Homo sapiens
Source: miEAA, GO Annotations indirect mature

microRNAs (924):
hsa-let-7a-2-3p, hsa-let-7a-5p, hsa-let-7b-5p, hsa-let-7c-5p, hsa-let-7d-5p, hsa-let-7e-5p, hsa-let-7f-5p, hsa-let-7g-3p, hsa-let-7g-5p, hsa-let-7i-5p, hsa-miR-1-3p, hsa-miR-1-5p, hsa-miR-100-5p, hsa-miR-101-3p, hsa-miR-103a-3p, hsa-miR-105-5p, hsa-miR-106a-3p, hsa-miR-106a-5p, hsa-miR-106b-5p, hsa-miR-10a-5p, hsa-miR-10b-3p, hsa-miR-10b-5p, hsa-miR-1182, hsa-miR-1183, hsa-miR-1185-5p,
hsa-miR-1197, hsa-miR-1200, hsa-miR-122-5p, hsa-miR-1226-3p, hsa-miR-1227-5p, hsa-miR-1228-3p, hsa-miR-122b-3p, hsa-miR-1233-5p, hsa-miR-1236-3p, hsa-miR-1238-3p, hsa-miR-124-3p, hsa-miR-124-5p, hsa-miR-1249-5p, hsa-miR-1250-3p, hsa-miR-1251-5p, hsa-miR-1252-3p, hsa-miR-1253, hsa-miR-1255a, hsa-miR-1255b-5p, hsa-miR-1257, hsa-miR-125a-5p, hsa-miR-125b-1-3p, hsa-miR-125b-2-3p, hsa-miR-125b-5p, hsa-miR-126-3p,
hsa-miR-1260b, hsa-miR-1262, hsa-miR-1271-5p, hsa-miR-1273h-5p, hsa-miR-1275, hsa-miR-1276, hsa-miR-1277-5p, hsa-miR-128-1-5p, hsa-miR-128-2-5p, hsa-miR-128-3p, hsa-miR-1281, hsa-miR-1286, hsa-miR-1288-5p, hsa-miR-129-1-3p, hsa-miR-129-2-3p, hsa-miR-129-5p, hsa-miR-1292-5p, hsa-miR-1294, hsa-miR-1296-3p, hsa-miR-1296-5p, hsa-miR-1303, hsa-miR-1304-3p, hsa-miR-1307-3p, hsa-miR-130a-3p, hsa-miR-130b-3p,
hsa-miR-130b-5p, hsa-miR-132-3p, hsa-miR-1321, hsa-miR-133a-3p, hsa-miR-133a-5p, hsa-miR-133b, hsa-miR-134-5p, hsa-miR-1343-3p, hsa-miR-135a-5p, hsa-miR-137-3p, hsa-miR-138-5p, hsa-miR-139-3p, hsa-miR-139-5p, hsa-miR-140-5p, hsa-miR-141-3p, hsa-miR-141-5p, hsa-miR-143-3p, hsa-miR-143-5p, hsa-miR-144-3p, hsa-miR-144-5p, hsa-miR-145-3p, hsa-miR-145-5p, hsa-miR-1468-3p, hsa-miR-146a-3p, hsa-miR-146a-5p,
hsa-miR-146b-5p, hsa-miR-148a-3p, hsa-miR-148a-5p, hsa-miR-149-3p, hsa-miR-149-5p, hsa-miR-150-3p, hsa-miR-150-5p, hsa-miR-151a-3p, hsa-miR-152-3p, hsa-miR-153-5p, hsa-miR-155-3p, hsa-miR-155-5p, hsa-miR-15a-5p, hsa-miR-15b-3p, hsa-miR-15b-5p, hsa-miR-16-1-3p, hsa-miR-16-5p, hsa-miR-17-3p, hsa-miR-17-5p, hsa-miR-181a-5p, hsa-miR-181b-5p, hsa-miR-182-5p, hsa-miR-1827, hsa-miR-183-5p, hsa-miR-185-5p,
hsa-miR-186-3p, hsa-miR-186-5p, hsa-miR-1909-3p, hsa-miR-190a-3p, hsa-miR-1910-3p, hsa-miR-192-3p, hsa-miR-192-5p, hsa-miR-193a-3p, hsa-miR-193a-5p, hsa-miR-193b-3p, hsa-miR-194-5p, hsa-miR-195-5p, hsa-miR-196a-5p, hsa-miR-197-3p, hsa-miR-1976, hsa-miR-198, hsa-miR-199a-3p, hsa-miR-199a-5p, hsa-miR-199b-5p, hsa-miR-19a-3p, hsa-miR-19a-5p, hsa-miR-19b-1-5p, hsa-miR-19b-2-5p, hsa-miR-19b-3p, hsa-miR-200a-3p,
hsa-miR-200b-3p, hsa-miR-200c-3p, hsa-miR-202-3p, hsa-miR-202-5p, hsa-miR-203a-3p, hsa-miR-203b-3p, hsa-miR-204-5p, hsa-miR-205-5p, hsa-miR-2053, hsa-miR-206, hsa-miR-208a-5p, hsa-miR-208b-5p, hsa-miR-20a-5p, hsa-miR-20b-5p, hsa-miR-21-3p, hsa-miR-21-5p, hsa-miR-210-3p, hsa-miR-211-3p, hsa-miR-211-5p, hsa-miR-2110, hsa-miR-2113, hsa-miR-2116-5p, hsa-miR-214-3p, hsa-miR-214-5p, hsa-miR-215-5p,
hsa-miR-217-5p, hsa-miR-218-5p, hsa-miR-219a-2-3p, hsa-miR-219a-5p, hsa-miR-22-3p, hsa-miR-22-5p, hsa-miR-221-3p, hsa-miR-223-3p, hsa-miR-223-5p, hsa-miR-224-3p, hsa-miR-224-5p, hsa-miR-2276-3p, hsa-miR-2277-3p, hsa-miR-2392, hsa-miR-23a-5p, hsa-miR-23b-3p, hsa-miR-23b-5p, hsa-miR-24-3p, hsa-miR-2467-3p, hsa-miR-25-3p, hsa-miR-25-5p, hsa-miR-2682-3p, hsa-miR-2682-5p, hsa-miR-26b-5p, hsa-miR-27a-3p,
hsa-miR-27a-5p, hsa-miR-27b-3p, hsa-miR-2861, hsa-miR-296-3p, hsa-miR-296-5p, hsa-miR-297, hsa-miR-298, hsa-miR-29a-3p, hsa-miR-29b-2-5p, hsa-miR-29b-3p, hsa-miR-29c-3p, hsa-miR-300, hsa-miR-301a-3p, hsa-miR-301a-5p, hsa-miR-301b-3p, hsa-miR-301b-5p, hsa-miR-302a-3p, hsa-miR-302a-5p, hsa-miR-302b-3p, hsa-miR-302b-5p, hsa-miR-302c-3p, hsa-miR-302c-5p, hsa-miR-302d-3p, hsa-miR-302d-5p, hsa-miR-302e,
hsa-miR-3065-3p, hsa-miR-30a-3p, hsa-miR-30a-5p, hsa-miR-30b-3p, hsa-miR-30b-5p, hsa-miR-30c-1-3p, hsa-miR-30c-2-3p, hsa-miR-30d-3p, hsa-miR-30e-3p, hsa-miR-31-5p, hsa-miR-3116, hsa-miR-3119, hsa-miR-3120-5p, hsa-miR-3122, hsa-miR-3123, hsa-miR-3124-3p, hsa-miR-3125, hsa-miR-3127-3p, hsa-miR-3127-5p, hsa-miR-3133, hsa-miR-3136-5p, hsa-miR-3140-3p, hsa-miR-3148, hsa-miR-3150b-3p, hsa-miR-3151-5p,
hsa-miR-3152-3p, hsa-miR-3153, hsa-miR-3160-3p, hsa-miR-3160-5p, hsa-miR-3163, hsa-miR-3175, hsa-miR-3176, hsa-miR-3180-5p, hsa-miR-3187-3p, hsa-miR-3190-5p, hsa-miR-3191-5p, hsa-miR-3197, hsa-miR-32-5p, hsa-miR-3200-5p, hsa-miR-320a-3p, hsa-miR-323a-5p, hsa-miR-323b-3p, hsa-miR-323b-5p, hsa-miR-326, hsa-miR-328-5p, hsa-miR-329-3p, hsa-miR-329-5p, hsa-miR-330-3p, hsa-miR-331-3p, hsa-miR-335-3p,
hsa-miR-335-5p, hsa-miR-339-5p, hsa-miR-33a-3p, hsa-miR-33a-5p, hsa-miR-33b-3p, hsa-miR-340-5p, hsa-miR-342-3p, hsa-miR-345-5p, hsa-miR-34a-3p, hsa-miR-34a-5p, hsa-miR-34b-3p, hsa-miR-34b-5p, hsa-miR-34c-5p, hsa-miR-3605-5p, hsa-miR-3609, hsa-miR-3612, hsa-miR-3613-3p, hsa-miR-3617-3p, hsa-miR-3619-5p, hsa-miR-362-3p, hsa-miR-3622b-5p, hsa-miR-363-5p, hsa-miR-3646, hsa-miR-3660, hsa-miR-3662,
hsa-miR-3663-3p, hsa-miR-3663-5p, hsa-miR-3664-5p, hsa-miR-3665, hsa-miR-3666, hsa-miR-3667-3p, hsa-miR-3674, hsa-miR-3675-5p, hsa-miR-3678-3p, hsa-miR-3679-3p, hsa-miR-3679-5p, hsa-miR-3689a-3p, hsa-miR-3689b-3p, hsa-miR-3689c, hsa-miR-3689d, hsa-miR-371a-3p, hsa-miR-371b-3p, hsa-miR-372-3p, hsa-miR-373-3p, hsa-miR-375-3p, hsa-miR-376a-3p, hsa-miR-376c-3p, hsa-miR-377-3p, hsa-miR-377-5p, hsa-miR-378a-3p,
hsa-miR-381-3p, hsa-miR-383-5p, hsa-miR-384, hsa-miR-3913-5p, hsa-miR-3916, hsa-miR-3918, hsa-miR-3919, hsa-miR-3921, hsa-miR-3922-3p, hsa-miR-3924, hsa-miR-3925-5p, hsa-miR-3927-3p, hsa-miR-3928-3p, hsa-miR-3929, hsa-miR-3935, hsa-miR-3940-5p, hsa-miR-3941, hsa-miR-3978, hsa-miR-409-3p, hsa-miR-410-3p, hsa-miR-423-5p, hsa-miR-424-5p, hsa-miR-425-5p, hsa-miR-4253, hsa-miR-4257,
hsa-miR-4260, hsa-miR-4261, hsa-miR-4264, hsa-miR-4270, hsa-miR-4271, hsa-miR-4273, hsa-miR-4279, hsa-miR-4284, hsa-miR-429, hsa-miR-4295, hsa-miR-4299, hsa-miR-4306, hsa-miR-4310, hsa-miR-4311, hsa-miR-4315, hsa-miR-432-5p, hsa-miR-4324, hsa-miR-4326, hsa-miR-4328, hsa-miR-433-3p, hsa-miR-4421, hsa-miR-4423-3p, hsa-miR-4427, hsa-miR-4433a-3p, hsa-miR-4433a-5p,
hsa-miR-4433b-5p, hsa-miR-4435, hsa-miR-4436a, hsa-miR-4438, hsa-miR-4439, hsa-miR-4441, hsa-miR-4446-5p, hsa-miR-4447, hsa-miR-4453, hsa-miR-4455, hsa-miR-4456, hsa-miR-4458, hsa-miR-4464, hsa-miR-4466, hsa-miR-4470, hsa-miR-4472, hsa-miR-4473, hsa-miR-4474-5p, hsa-miR-4478, hsa-miR-448, hsa-miR-4481, hsa-miR-4485-5p, hsa-miR-4487, hsa-miR-4496, hsa-miR-449a,
hsa-miR-449b-5p, hsa-miR-449c-5p, hsa-miR-4500, hsa-miR-4505, hsa-miR-4506, hsa-miR-4507, hsa-miR-4508, hsa-miR-4509, hsa-miR-450a-1-3p, hsa-miR-450a-2-3p, hsa-miR-450b-3p, hsa-miR-4510, hsa-miR-4511, hsa-miR-4513, hsa-miR-451a, hsa-miR-4524a-5p, hsa-miR-4524b-3p, hsa-miR-4524b-5p, hsa-miR-4525, hsa-miR-4526, hsa-miR-4529-5p, hsa-miR-4530, hsa-miR-4535, hsa-miR-4537, hsa-miR-4538,
hsa-miR-4539, hsa-miR-454-3p, hsa-miR-454-5p, hsa-miR-455-3p, hsa-miR-4633-3p, hsa-miR-4635, hsa-miR-4637, hsa-miR-4638-5p, hsa-miR-4639-3p, hsa-miR-4640-5p, hsa-miR-4641, hsa-miR-4643, hsa-miR-4644, hsa-miR-4645-3p, hsa-miR-4645-5p, hsa-miR-4649-3p, hsa-miR-4650-5p, hsa-miR-4653-5p, hsa-miR-4655-5p, hsa-miR-466, hsa-miR-4663, hsa-miR-4665-5p, hsa-miR-4668-5p, hsa-miR-4670-3p, hsa-miR-4671-3p,
hsa-miR-4673, hsa-miR-4677-5p, hsa-miR-4680-3p, hsa-miR-4683, hsa-miR-4684-5p, hsa-miR-4687-5p, hsa-miR-4689, hsa-miR-4691-5p, hsa-miR-4695-5p, hsa-miR-4698, hsa-miR-4701-3p, hsa-miR-4701-5p, hsa-miR-4704-3p, hsa-miR-4710, hsa-miR-4712-3p, hsa-miR-4713-3p, hsa-miR-4716-3p, hsa-miR-4716-5p, hsa-miR-4719, hsa-miR-4722-3p, hsa-miR-4722-5p, hsa-miR-4723-5p, hsa-miR-4725-3p, hsa-miR-4726-5p, hsa-miR-4727-5p,
hsa-miR-4728-5p, hsa-miR-4731-5p, hsa-miR-4732-3p, hsa-miR-4732-5p, hsa-miR-4739, hsa-miR-4744, hsa-miR-4745-5p, hsa-miR-4748, hsa-miR-4753-3p, hsa-miR-4755-3p, hsa-miR-4755-5p, hsa-miR-4756-5p, hsa-miR-4757-5p, hsa-miR-4764-5p, hsa-miR-4768-3p, hsa-miR-4768-5p, hsa-miR-4769-3p, hsa-miR-4772-3p, hsa-miR-4776-3p, hsa-miR-4781-3p, hsa-miR-4784, hsa-miR-4786-3p, hsa-miR-4786-5p, hsa-miR-4789-3p, hsa-miR-4789-5p,
hsa-miR-4790-3p, hsa-miR-4790-5p, hsa-miR-4797-3p, hsa-miR-4799-5p, hsa-miR-4800-5p, hsa-miR-483-5p, hsa-miR-484, hsa-miR-485-3p, hsa-miR-485-5p, hsa-miR-486-3p, hsa-miR-486-5p, hsa-miR-488-5p, hsa-miR-491-5p, hsa-miR-492, hsa-miR-494-3p, hsa-miR-496, hsa-miR-497-5p, hsa-miR-498-5p, hsa-miR-5000-3p, hsa-miR-5001-3p, hsa-miR-5003-5p, hsa-miR-5004-3p, hsa-miR-5006-3p, hsa-miR-5010-5p, hsa-miR-5011-5p,
hsa-miR-502-5p, hsa-miR-503-5p, hsa-miR-506-5p, hsa-miR-5089-5p, hsa-miR-509-3p, hsa-miR-5090, hsa-miR-5093, hsa-miR-511-3p, hsa-miR-511-5p, hsa-miR-515-3p, hsa-miR-515-5p, hsa-miR-5186, hsa-miR-5187-3p, hsa-miR-5187-5p, hsa-miR-5189-3p, hsa-miR-518a-3p, hsa-miR-518b, hsa-miR-518c-3p, hsa-miR-518c-5p, hsa-miR-518d-3p, hsa-miR-518e-3p, hsa-miR-518f-3p, hsa-miR-5192, hsa-miR-5197-5p, hsa-miR-519a-3p,
hsa-miR-519b-3p, hsa-miR-519c-3p, hsa-miR-519d-3p, hsa-miR-519d-5p, hsa-miR-519e-3p, hsa-miR-519e-5p, hsa-miR-520a-3p, hsa-miR-520a-5p, hsa-miR-520b-3p, hsa-miR-520c-3p, hsa-miR-520d-3p, hsa-miR-520d-5p, hsa-miR-520e-3p, hsa-miR-520f-5p, hsa-miR-520g-3p, hsa-miR-520h, hsa-miR-522-3p, hsa-miR-524-5p, hsa-miR-525-5p, hsa-miR-526b-3p, hsa-miR-539-3p, hsa-miR-539-5p, hsa-miR-541-3p, hsa-miR-542-3p, hsa-miR-542-5p,
hsa-miR-544a, hsa-miR-544b, hsa-miR-545-3p, hsa-miR-545-5p, hsa-miR-548a-3p, hsa-miR-548aa, hsa-miR-548ac, hsa-miR-548ae-3p, hsa-miR-548ah-3p, hsa-miR-548ah-5p, hsa-miR-548aj-3p, hsa-miR-548aj-5p, hsa-miR-548am-3p, hsa-miR-548ao-5p, hsa-miR-548ap-3p, hsa-miR-548aq-3p, hsa-miR-548ar-3p, hsa-miR-548as-3p, hsa-miR-548at-3p, hsa-miR-548at-5p, hsa-miR-548ax, hsa-miR-548ay-3p, hsa-miR-548az-3p, hsa-miR-548az-5p, hsa-miR-548bb-3p,
hsa-miR-548c-3p, hsa-miR-548d-3p, hsa-miR-548e-3p, hsa-miR-548e-5p, hsa-miR-548f-3p, hsa-miR-548f-5p, hsa-miR-548g-3p, hsa-miR-548g-5p, hsa-miR-548h-3p, hsa-miR-548j-3p, hsa-miR-548n, hsa-miR-548p, hsa-miR-548q, hsa-miR-548s, hsa-miR-548t-3p, hsa-miR-548t-5p, hsa-miR-548u, hsa-miR-548x-3p, hsa-miR-548x-5p, hsa-miR-548z, hsa-miR-551b-5p, hsa-miR-552-3p, hsa-miR-5571-5p, hsa-miR-5572, hsa-miR-558,
hsa-miR-5580-5p, hsa-miR-5582-3p, hsa-miR-5584-3p, hsa-miR-5584-5p, hsa-miR-5585-5p, hsa-miR-5586-3p, hsa-miR-559, hsa-miR-561-5p, hsa-miR-562, hsa-miR-567, hsa-miR-5681a, hsa-miR-5689, hsa-miR-569, hsa-miR-5692a, hsa-miR-5695, hsa-miR-5696, hsa-miR-5697, hsa-miR-5698, hsa-miR-5699-3p, hsa-miR-570-3p, hsa-miR-5701, hsa-miR-573, hsa-miR-574-3p, hsa-miR-577, hsa-miR-5787,
hsa-miR-579-3p, hsa-miR-580-5p, hsa-miR-581, hsa-miR-582-5p, hsa-miR-583, hsa-miR-588, hsa-miR-589-3p, hsa-miR-589-5p, hsa-miR-592, hsa-miR-593-3p, hsa-miR-597-5p, hsa-miR-603, hsa-miR-604, hsa-miR-605-3p, hsa-miR-6072, hsa-miR-6077, hsa-miR-6084, hsa-miR-6086, hsa-miR-6124, hsa-miR-6127, hsa-miR-6129, hsa-miR-6130, hsa-miR-6131, hsa-miR-6133, hsa-miR-6134,
hsa-miR-615-3p, hsa-miR-617, hsa-miR-618, hsa-miR-619-5p, hsa-miR-623, hsa-miR-624-3p, hsa-miR-625-5p, hsa-miR-627-3p, hsa-miR-628-5p, hsa-miR-629-3p, hsa-miR-630, hsa-miR-633, hsa-miR-634, hsa-miR-635, hsa-miR-638, hsa-miR-642a-5p, hsa-miR-645, hsa-miR-646, hsa-miR-647, hsa-miR-6499-3p, hsa-miR-650, hsa-miR-6500-5p, hsa-miR-6501-3p, hsa-miR-6502-3p, hsa-miR-6504-3p,
hsa-miR-6505-5p, hsa-miR-6506-5p, hsa-miR-6507-5p, hsa-miR-6510-5p, hsa-miR-6511a-5p, hsa-miR-6512-5p, hsa-miR-6513-5p, hsa-miR-6515-5p, hsa-miR-6516-5p, hsa-miR-656-3p, hsa-miR-658, hsa-miR-659-5p, hsa-miR-660-3p, hsa-miR-661, hsa-miR-664b-3p, hsa-miR-665, hsa-miR-670-3p, hsa-miR-6721-5p, hsa-miR-6722-3p, hsa-miR-6727-3p, hsa-miR-6727-5p, hsa-miR-6730-3p, hsa-miR-6731-5p, hsa-miR-6732-3p, hsa-miR-6733-5p,
hsa-miR-6734-3p, hsa-miR-6736-5p, hsa-miR-6738-3p, hsa-miR-6739-3p, hsa-miR-6739-5p, hsa-miR-6740-5p, hsa-miR-6741-3p, hsa-miR-6742-3p, hsa-miR-6742-5p, hsa-miR-6744-3p, hsa-miR-6745, hsa-miR-6746-5p, hsa-miR-6747-3p, hsa-miR-6748-3p, hsa-miR-6749-3p, hsa-miR-675-3p, hsa-miR-675-5p, hsa-miR-6751-5p, hsa-miR-6752-5p, hsa-miR-6754-5p, hsa-miR-6756-3p, hsa-miR-6757-5p, hsa-miR-6759-3p, hsa-miR-6760-5p, hsa-miR-6761-5p,
hsa-miR-6762-3p, hsa-miR-6762-5p, hsa-miR-6764-3p, hsa-miR-6765-5p, hsa-miR-6768-5p, hsa-miR-6770-5p, hsa-miR-6774-5p, hsa-miR-6775-5p, hsa-miR-6778-3p, hsa-miR-6778-5p, hsa-miR-6779-3p, hsa-miR-6779-5p, hsa-miR-6780a-3p, hsa-miR-6780a-5p, hsa-miR-6780b-5p, hsa-miR-6781-3p, hsa-miR-6783-3p, hsa-miR-6784-5p, hsa-miR-6785-5p, hsa-miR-6788-5p, hsa-miR-6791-3p, hsa-miR-6792-3p, hsa-miR-6794-3p, hsa-miR-6794-5p, hsa-miR-6795-5p,
hsa-miR-6796-3p, hsa-miR-6796-5p, hsa-miR-6797-5p, hsa-miR-6798-5p, hsa-miR-6799-5p, hsa-miR-6801-3p, hsa-miR-6803-5p, hsa-miR-6804-5p, hsa-miR-6807-5p, hsa-miR-6808-5p, hsa-miR-6809-3p, hsa-miR-6810-3p, hsa-miR-6814-5p, hsa-miR-6817-3p, hsa-miR-6817-5p, hsa-miR-6818-3p, hsa-miR-6819-3p, hsa-miR-6824-3p, hsa-miR-6825-5p, hsa-miR-6826-3p, hsa-miR-6829-3p, hsa-miR-6830-3p, hsa-miR-6831-5p, hsa-miR-6832-3p, hsa-miR-6832-5p,
hsa-miR-6833-3p, hsa-miR-6835-5p, hsa-miR-6838-5p, hsa-miR-6839-3p, hsa-miR-6840-3p, hsa-miR-6842-3p, hsa-miR-6842-5p, hsa-miR-6844, hsa-miR-6845-3p, hsa-miR-6845-5p, hsa-miR-6847-5p, hsa-miR-6851-5p, hsa-miR-6852-5p, hsa-miR-6855-3p, hsa-miR-6857-3p, hsa-miR-6858-5p, hsa-miR-6859-5p, hsa-miR-6861-3p, hsa-miR-6862-5p, hsa-miR-6867-5p, hsa-miR-6868-3p, hsa-miR-6869-5p, hsa-miR-6870-5p, hsa-miR-6871-3p, hsa-miR-6872-3p,
hsa-miR-6873-3p, hsa-miR-6873-5p, hsa-miR-6874-5p, hsa-miR-6875-3p, hsa-miR-6877-3p, hsa-miR-6877-5p, hsa-miR-6878-3p, hsa-miR-6880-5p, hsa-miR-6881-3p, hsa-miR-6882-5p, hsa-miR-6883-3p, hsa-miR-6883-5p, hsa-miR-6884-3p, hsa-miR-6884-5p, hsa-miR-6885-3p, hsa-miR-6885-5p, hsa-miR-6887-5p, hsa-miR-6888-3p, hsa-miR-6888-5p, hsa-miR-6890-3p, hsa-miR-6891-3p, hsa-miR-6893-5p, hsa-miR-6895-3p, hsa-miR-7-1-3p, hsa-miR-7-5p,
hsa-miR-7106-5p, hsa-miR-7108-3p, hsa-miR-7109-3p, hsa-miR-7109-5p, hsa-miR-7110-3p, hsa-miR-7110-5p, hsa-miR-7111-3p, hsa-miR-7111-5p, hsa-miR-7112-5p, hsa-miR-7113-5p, hsa-miR-7151-3p, hsa-miR-7151-5p, hsa-miR-7156-5p, hsa-miR-7157-5p, hsa-miR-7158-3p, hsa-miR-7160-5p, hsa-miR-7161-3p, hsa-miR-7161-5p, hsa-miR-744-5p, hsa-miR-7515, hsa-miR-761, hsa-miR-765, hsa-miR-766-5p, hsa-miR-767-5p, hsa-miR-769-3p,
hsa-miR-7702, hsa-miR-7705, hsa-miR-7843-3p, hsa-miR-7845-5p, hsa-miR-7847-3p, hsa-miR-7853-5p, hsa-miR-7854-3p, hsa-miR-7855-5p, hsa-miR-7976, hsa-miR-7977, hsa-miR-7978, hsa-miR-802, hsa-miR-8060, hsa-miR-8063, hsa-miR-8064, hsa-miR-8066, hsa-miR-8071, hsa-miR-8075, hsa-miR-8077, hsa-miR-8080, hsa-miR-8085, hsa-miR-8485, hsa-miR-873-5p, hsa-miR-875-3p, hsa-miR-875-5p,
hsa-miR-876-3p, hsa-miR-877-3p, hsa-miR-877-5p, hsa-miR-885-3p, hsa-miR-885-5p, hsa-miR-887-5p, hsa-miR-888-3p, hsa-miR-892c-5p, hsa-miR-9-5p, hsa-miR-922, hsa-miR-92a-3p, hsa-miR-92b-3p, hsa-miR-93-3p, hsa-miR-93-5p, hsa-miR-935, hsa-miR-939-3p, hsa-miR-940, hsa-miR-943, hsa-miR-96-5p, hsa-miR-98-5p, hsa-miR-99a-3p, hsa-miR-99a-5p, hsa-miR-99b-3p, hsa-miR-99b-5p

microRNA set: positive regulation of kinase activity (GO:0033674)
